Set: PMC8245512-41423 2021 701 MOESM3 ESM.xlsx-AR-Gene AR
Species: Homo sapiens
Database: Enrichr library Rummagene transcription factors
Study: PMC8245512
Set type: gene sets mined from supplementary tables of open-access papers
Resource: https://rummagene.com/

Genes (14):
- ALPK2 (alpha kinase 2)
- COL28A1 (collagen type XXVIII alpha 1 chain)
- ERMP1 (endoplasmic reticulum metallopeptidase 1)
- IKZF2 (IKAROS family zinc finger 2)
- LRRC32 (leucine rich repeat containing 32)
- NCOR2 (nuclear receptor corepressor 2)
- PKHD1L1 (PKHD1 like 1)
- PTPRB (protein tyrosine phosphatase receptor type B)
- SLC34A3 (solute carrier family 34 member 3)
- TICAM1 (TIR domain containing adaptor molecule 1)
- TMEM247 (transmembrane protein 247)
- WDR43 (WD repeat domain 43)
- ZNF419 (zinc finger protein 419)
- ZNF773 (zinc finger protein 773)
